PMC3070553__F11
Homo sapiens, Harmonizome dataset PFOCR Pathway Figure Associations 2024

Signaling modules identified by correlational analysis of end points (Pathway Figure Optical Character Recognition, )

Study: PMC3070553
Link: https://pfocr.wikipathways.org/figures/PMC3070553__F11.html
Set type: pathway
Association: protein-pathway associations extracted from figures in published literature
Measurement: association by literature curation

Genes (14):
PIAS3 SRC CDH5 ERBB2 CTNNB1 SMAD2 GSK3B BAD GAB1 EGFR GSK3A PTEN STAT3 MARCKS
